Structure: spermatid cyst
Species: Drosophila melanogaster
Database: Alliance of Genome Resources curated wild-type expression
Description: A male germline cyst consisting of 2 cyst cells and 64 spermatids.
Identifier: FBbt:00005287
Parent terms: is a male germline cyst
Child terms with annotated genes: spermatid (132); spermatid cyst cell (5)

Genes expressed here (13):
- Sec6 (Secretory 6): (spermatogenesis, immunohistochemistry) PMID:20237161
- Lam (Lamin): (spermatogenesis, immunohistochemistry) PMID:12737804; (adult stage, immunohistochemistry) PMID:12737804
- eIF4E5 (eukaryotic translation initiation factor 4E5): (adult stage, in situ reporter) PMID:36695474; (spermatogenesis, in situ reporter) PMID:36695474; 2 more
- Prosalpha6T (Proteasome alpha6 subunit, Testis-specific): (adult stage, in situ reporter) PMID:17728345
- Sec8 (Secretory 8): (spermatogenesis, immunohistochemistry) PMID:20237161
- Fuca (alpha-L-fucosidase): (adult stage, RNA in situ) PMID:18556148
- Dronc (Death regulator Nedd2-like caspase): (spermatogenesis, immunohistochemistry) PMID:12737804; (adult stage, immunohistochemistry) PMID:12737804
- orb2 (orb2): (spermatogenesis, immunohistochemistry) PMID:24830287
- Drice (Death related ICE-like caspase): (adult stage, immunohistochemistry) PMID:12737804; (spermatogenesis, immunohistochemistry) PMID:12737804
- bb8 (big bubble 8): (adult stage, RNA in situ) PMID:27529784
- sktl (skittles): (spermatogenesis, in situ reporter) PMID:20237161
- aPKC (atypical protein kinase C): (spermatogenesis, immunohistochemistry) PMID:24830287
- knon (knotted onions): (spermatogenesis, in situ reporter) PMID:28335714

Further genes annotated to more specific terms (129):
achi, ACXA, ACXB, ACXC, Adgf-A2, alpha-Spec, alphaCOP, aly, Aos1, AP-1gamma, blanks, bol, boly, c-cup, Cep164, Cep290, Cep89, CG10527, CG10748, CG15278, CG30356, CG3330, CG33309, CG4480, chb,
cid, CNT1, Cog7, cola, d-cup, ddbt, Dhod, dila, dj, Dnaaf3, Dnaaf4, Dnaaf6, eIF4E1, eIF4E3, elfless, eRF3, f-cup, Fas3, Fmr1, fzo, G9a, gammaCOP, Gga, glob2, glob3,
h-cup, hale, His2Av, His3, His3.3A, His3.3B, His4:CG31611, hmw, Hsp60C, hubl, ifc, Lasp, lwr, m-cup, Marf, mfrn, ms(2)29F, ms(3)K81, Mst36Fa, Mst36Fb, Mst77F, Mzt1, Nep2, Nep4, ntc,
oaf, orb, p-cup, Pc, Pglym87, PI31, porin, PpD6, Prosalpha3, Prosalpha3T, Prosalpha6, ProtA, ProtB, Prtl99C, Psa, r-cup, Rbp4, Rcd-1r, Rfx, Rtf1, s-cup, sa, salto, schuy, ScsbetaA,
sea, soti, sowi, spag4, spaw, Sumo, sunz, swif, t-cup, Tbce, tHMG1, tHMG2, tomboy20, tomboy40, Tpl94D, tplus3a, tplus3b, twe, twy, Uba2, Ulp1, uri, vis, Vrp1, w-cup,
wa-cup, whip, yuri, Zw10
